Organism: Caenorhabditis elegans
Source: WormEnrichr library RNAi Phenotypes WormBase 2018
Set type: genes associated with a phenotype

Genes (33):
gstk-2, nhr-80, crls-1, bckd-1A, sptl-1, pcyt-1, elo-6, nhr-64, sbp-1, cacn-1, fat-7, elo-2, fat-6, nhr-49, elo-5, C45E1.5, F53A3.7, sams-5, mboa-6, vps-34, hif-1, ruvb-1, pdha-1, acs-1, cept-1,
elo-1, gstk-1, sams-1, pnk-1, mdt-15, Y43F4A.4, hpo-26, vha-6

Gene set: lipid composition variant WBPhenotype:0000138
